# auxotrophy (heme)

Organism: Candida albicans SC5314
Source: Candida Genome Database phenotype annotations

Genes whose perturbation gives this phenotype (1):
- HEM3 (hydroxymethylbilane synthase): null, homozygous diploid, classical genetics PMID:1879944; null, homozygous diploid, classical genetics PMID:2671651

Parent terms: is a auxotrophy
